Transcription factor: FOXQ1 (forkhead box Q1)
Species: Homo sapiens
Database: ChEA3 tissue library, innate immunity
Content: genes co-expressed with the factor in samples of this tissue

Co-expressed genes (300):
MAN1C1, NPR1, SLC27A3, QPRT, TACSTD2, C1orf115, AQP3, TMEM45B, CD1A, SLC9A5, ESPNL, ITPRIPL1, CTNNAL1, TAL1, HR, FFAR4, RRP1B, RBMS2, FURIN, RFXAP, ALOX15, CDR2L, MID2, AKAP5, APOL4,
CD1B, CARD9, PALD1, XKR3, GPT, FCER2, CLEC10A, ISYNA1, RHO, NAGPA, ROGDI, FKBP1B, CD1E, NMNAT3, FOXE3, FZD2, FHOD1, ENTREP1, DUOX1, KIFC2, RAB15, EVL, CYP4F2, SPN, GPD1L,
GALNT18, CLDN3, DUXAP2, DCANP1, PRSS3, CXCR2P1, RAB33A, GASK1A, RRS1, RASSF7, PPP1R16A, SLC12A9, FGL2, ACOT7, ARHGEF15, SUFU, RAP1GAP, TAPT1, MIR1199, KCNK6, ADAM15, DUOXA1, FCER1A, SLC35F3, STK32C,
KCTD17, MYORG, BLTP2, DHRS2, CMTM8, GPR20, CA5AP1, C10orf105, PTPRO, RP11-38O14.5, TTC9C, PRPS1, NXF4, HOMER2, RP4-620F22.3, ADAM12, MRTFA, ITIH6, GUCA1A, TMEM273, AGPAT1, ELK1P1, SPR, VASH1, CLEC4A,
PPM1F, REEP5, GCSHP4, VCL, DUOXA2, CEBPA, AL513523.1, AL513523.2, GSN, GDF9, LIPA, CTTNBP2, GPX3, ADAMTSL4, PFKP, NAAA, CISH, KIAA1671, POLD1, CTD-2054N24.1, RHPN1, RP5-850E9.3, TTC7A, SPINT2, PRAG1,
MPTX1, CREBL2, SEPHS1, MFSD6, DUOX2, AC009133.22, RP11-136C24.3, PPP1R7, UTF1, FAM53A, MOCOS, RUFY4, SLC30A4, TMEM102, NXPH3, EMB, B3GNT6, TSC22D4, TAX1BP3, PDLIM4, CHCHD7, EPS8L2, POU5F1P3, WNT5B, SLX4,
PPM1L, BAP1, PIGZ, GDPD5, NDRG2, HPS5, CD74, HNRNPUL2, FCHO1, PRRX2, AP2M1, TSKS, IL27RA, WDFY4, TRIM10, ZBTB46, TPRG1, CCDC88B, CXCR1, UNC119, SPINT1, FAM90A1, SUOX, MYO18A, CIDEA,
NFXL1, CERK, PELI3, HACD2, LDHD, MYZAP, RAMP1, PFKL, KHDC1L, IL1RAP, DCLK3, TRBV26OR9-2, SULF2, KCNK13, DOK2, CD200R1, NT5DC4, SNX8, PPM1M, TRPV1, APOBR, MAOA, FUT7, RNASE6, CRH,
SEPHS1P6, SLC33A2, CLIC2, CAPN14, FGD2, NAGA, PALLD, SIGLEC10, RP11-404P21.8, PACS2, CD1C, HLA-DRB1, DHRS11, MFNG, HRH4, CABIN1, RP11-368N21.1, CLDN1, AUH, PPP1R3B, NUDT19P3, TIFAB, MTARC2, FOXJ2, DPP9,
DNASE1L3, GOLGA8B, ARHGAP9, EGLN3, CAVIN2, TLE5, RGS14, PCP2, SCN9A, PHOSPHO1, ARL6IP5, SEC14L5, MMP25, ATP6V1B1, SSH3, GRIN3B, BDKRB2, SMARCD2, ZNF366, CCNH, APBB1IP, PRR15, RNH1, NAA40, AL513122.2,
TRBV25OR9-2, BRICD5, CD209, RP11-229P13.27, ADHFE1, MAN2A2, SLC18A2, TGFBR3L, CD164L2, CSNK1G2, HLA-DPA1, TRABD2A, TTC13, SLC25A48, AIFM1, EDDM3B, TMEM236, PGP, ACSF2, SLA, ITGAM, TMT1A, PLCB2, TRIM15, SHPK,
GPR155, UBL3, MAFA, PHTF2, DIAPH1, MAPKAPK3, PHETA2, CBX6, MYRF, NUDT16L2P, CST3, ZNF710, XXYLT1, NAT8B, SYNGR2, ARHGAP18, ZFP69, IKZF4, IMPDH1, CNPPD1, ANXA11, C8orf82, EMX1, PHETA1, CLEC14A
